Organism: Mus musculus
Source: RegNetwork

Targets (317):
Ca10, Gng12, Zfhx4, Kctd8, Borcs6, Slc12a2, Cwc27, Tyrp1, Ipo8, Ei24, Neurod1, Cav1, Bag3, Map3k11, Ppp3ca, Nr1h4, Gnpnat1, Actrt3, Hebp1, Pcnp, Tmed9, Rnf11, Stx7, Birc6, Washc4,
Wipf1, Oser1, Ankrd13c, Ikbkg, Sox6, Slc2a3, Nmb, Chgb, Yes1, Prpf39, Ythdf2, Plaur, Pias2, Atp6ap2, Brwd1, Zic3, Ptgs1, Tfg, Tshz3, Jmjd1c, Serpinh1, Prl6a1, Lrrc28, Hltf, Ppp2ca,
Slc20a2, Vim, Gpc6, Cdc14a, Pcnx1, Armc8, Fpgs, Dgkb, Foxj3, Apoh, Atf2, Rwdd4a, Wasl, Tceal9, Phf7, Dclk1, Matr3, Tshz1, Cpxcr1, Lage3, Ophn1, Mcf2l, Wdr82, Vcp, Tcf4,
Chd6, Dock4, Porcn, Sqor, Scn8a, Ibtk, Hspd1, Sox2, Vma21, Eif4a2, Plekha6, Snca, Atat1, Mkx, Fos, Wdr7, Ckap5, Pla2g15, Hoxa4, Arid1a, Iqsec1, Fam114a2, Stk31, Mypop, Kmt2a,
Rdh12, Lingo2, Oaz2, Gsk3b, Ahcyl2, Zbtb10, Inpp4b, Supt20, Tob1, Cept1, Mier3, Rpia, Cdh11, Agfg1, Zmynd11, Cxcl11, Abhd3, Csnk2b, Rhob, Muc19, Mrpl3, Stx16, Dync1li2, Tgif1, B630019K06Rik,
Acsl4, Ptp4a2, Myo5a, Itga7, Ctbp2, Srek1, Tab3, Marcks, Usp33, 2310057M21Rik, Sdc4, Hprt1, Sec11a, Pcdh8, Barhl2, Fli1, Erbin, Arpp21, Dusp12, Tardbp, Mef2a, Macir, Rxra, Scaf8, Scamp1,
Osbpl11, Srsf2, Rnf215, Fzd5, Atxn1, Sos1, Ccne2, Arl8b, E2f1, Dusp1, Cep120, Khdrbs1, Gabpb1, Negr1, Uhrf2, Nsmaf, Scg2, Pp2d1, Arid2, Lrrtm3, Casc3, Wnt10b, Kpna2, 1700025G04Rik, Ttc17,
Faim2, Pigh, Tshr, Ermn, Prkab1, Zranb1, Tox, Srsf5, Sybu, Tpm2, Fbn2, Ugdh, Qki, Nav1, Csnk2a2, Mansc1, Dipk2a, Eif6, Epm2aip1, Cnst, Nrk, Alyref, Col4a5, Stim1, Neurl4,
Trhde, Odz3, Fbxo22, Iqcj, Tlnrd1, Pip4k2b, Atxn7l3, Syncrip, Ptch1, Rbm6, Peak1, Dlk1, Zfhx3, Eno1, Acly, Dock2, Syt16, Pcdh10, Tent5c, Cyrib, Nudt7, Man1a, Actb, 4930519F16Rik, Ube2m,
Acp7, Arf6, Pbrm1, Aasdhppt, Ctdspl2, Cx3cr1, Eno1b, Septin11, Tmem167, Pld3, Pdcd4, Mab21l1, Foxk2, Dlc1, Adra2c, H2az1, Slc4a10, Actl6a, Ppargc1b, Arfgef1, Hells, Fbxo33, Zfp212, Rapgef4, Gm1322,
Rwdd2a, Nol4, Zbtb8a, Insig2, Nrxn1, Slpi, Mbnl2, Tmem176a, Ran, Pdpn, Diaph2, Ap4e1, Fbxo11, Rnf114, Zfp521, Rab18, Pafah1b1, Srsf3, Rtn1, Zfp827, Pcdh18, Zbtb39, Med13, Psmd2, Tbc1d23,
Ccnc, Pak5, Magea13, Grm7, Rhoa, Sik2, Adm, Hnf1b, Cystm1, Cdc23, Asph, Dnajb3, Zfp280d, Depdc1b, Mapre1, Nsd1, Msl1, Slc35f1, Ctss, Stt3b, Glul, Rnase2a, Eya4, Cdk19, Cbfb,
Tnpo2, Gnai3, Mpz, Ccdc158, Nfkb1, Rlim, Noazfp, Sox30, Gch1, Arrdc4, Trim9, Ythdf1, Lcn10, Abat, Arrdc3, Znhit6, Fat1

Regulator: mmu-miR-802-5p
